Organism: Homo sapiens
Source: singleCellBase
Tissue: Colon

Markers, PMID 30270042 (1):
ACTA2

Markers, PMID 31730855 (37):
ACTA2 ACTG2 ADAMTS6 APCDD1 CARMN CNN1 COL4A2 DIO2 FLNA HHIP HHIP-AS1 HSD17B6 KCNMB1 LMOD1 LPP LTBP1 LUZP2 MFAP5 MYH11 MYL6 MYL9 MYLK MYOCD NAA80 NEO1
NEXN NPNT PDLIM3 PLN SMTN SORBS1 SOSTDC1 SYNPO2 TAGLN TPM1 TPM2 TRPC6

Markers, PMID 31730855 (37):
TAGLN ADAMTS6 TRPC6 PLN LUZP2 PDLIM3 LMOD1 SMTN MYH11 HHIP NEO1 MYLK TPM2 CNN1 MYL9 FLNA MFAP5 LPP LTBP1 COL4A2 HHIP-AS1 TPM1 CARMN SOSTDC1 SORBS1
SYNPO2 MYL6 ACTA2 MYOCD KCNMB1 NPNT NAA80 APCDD1 NEXN HSD17B6 DIO2 ACTG2

Markers, PMID 32451460 (6):
ACTA2, MMP1, MMP3, MYH11, MYLK, TAGLN

Markers, PMID 32451460 (4):
- ADAMEC1
- APOE (apolipoprotein E)
- CTSC (cathepsin C)
- CCL8 (C-C motif chemokine ligand 8)

Markers, PMID 32451460 (5):
- BMP2 (bone morphogenetic protein 2)
- BMP5 (bone morphogenetic protein 5)
- FRZB (frizzled related protein)
- POSTIN
- WNT5A (Wnt family member 5A)

Markers, PMID 32451460 (4):
- CCDC80 (coiled-coil domain containing 80)
- EFEMP1 (EGF-like fibulin extracellular matrix protein 1)
- FBLN1 (fibulin 1)
- OGN (osteoglycin)

Cell type: Myofibroblasts, Colon
Subtypes: Myofibroblasts-S1; Myofibroblasts-S2; Myofibroblasts-S3
Papers: Structural Remodeling of the Human Colonic Mesenchyme in Inflammatory Bowel Disease | Mucosal Profiling of Pediatric-Onset Colitis and IBD Reveals Common Pathogenics and Therapeutic Pathways | Lineage-dependent gene expression programs influence the immune landscape of colorectal cancer
